# PD083093

Organism: Homo sapiens
Source: Probes & Drugs

Targets (4):
- CTSB (cathepsin B): biochemical pActivity 5.81
- CTSK (cathepsin K): inhibitor; covalent; biochemical pActivity 9.7
- CTSL (cathepsin L): biochemical pActivity 6.33
- CTSS (cathepsin S): biochemical pActivity 6.81
